Organism: Homo sapiens
Source: Gene Ontology annotations
Aspect: biological process
Evidence codes: IDA direct assay; IEA electronic annotation; IMP mutant phenotype

Genes annotated directly (5):
- SH3GLB1 (SH3 domain containing GRB2 like, endophilin B1): involved in, IMP PMID:17891140; IEA
- CDKN1B (cyclin dependent kinase inhibitor 1B): involved in, IDA PMID:12698196
- TP53INP1 (tumor protein p53 inducible nuclear protein 1): involved in, IMP PMID:22421968
- BNIP3 (BCL2 interacting protein 3): involved in, IEA
- CDKN2D (cyclin dependent kinase inhibitor 2D): involved in, IMP PMID:16322758

GO term: autophagic cell death
A form of programmed cell death that is accompanied by the formation of autophagosomes. Autophagic cell death is characterized by lack of chromatin condensation and massive vacuolization of the cytoplasm, with little or no uptake by phagocytic cells.
Identifier: GO:0048102
Synonyms: programmed cell death by macroautophagy
Parent terms: is a programmed cell death
